# alpha1-adrenergic receptor activity

Organism: Rattus norvegicus
Source: Gene Ontology annotations
Aspect: molecular function
Evidence codes: IBA biological aspect of ancestor; IDA direct assay; IEA electronic annotation; ISO sequence orthology; ISS sequence or structural similarity

Combining with epinephrine or norepinephrine to initiate a change in cell activity via activation of a G protein, with pharmacological characteristics of alpha1-adrenergic receptors; the activity involves transmitting the signal to the Gq alpha subunit of a heterotrimeric G protein.

Genes annotated directly (3):
- Adra1b (adrenoceptor alpha 1B): enables, IDA PMID:12054611; IEA; IBA; ISO
- Adra1a (adrenoceptor alpha 1A): enables, IEA; ISS; IBA; ISO
- Adra1d (adrenoceptor alpha 1D): enables, IDA PMID:11171057; IEA; IBA; ISO

Identifier: GO:0004937
Synonyms: alpha1 adrenoceptor
Parent terms: is a alpha-adrenergic receptor activity
